Organism: Xenopus laevis
Source: Gene Ontology annotations
Aspect: biological process
Evidence codes: IEA electronic annotation

Genes annotated directly (1):
- chrm3.L (cholinergic receptor, muscarinic 3 L homeolog): acts upstream of or within, IEA

GO term: positive regulation of smooth muscle contraction
Any process that activates or increases the frequency, rate or extent of smooth muscle contraction.
Identifier: GO:0045987
Synonyms: up regulation of smooth muscle contraction; up-regulation of smooth muscle contraction; upregulation of smooth muscle contraction
Parent terms: is a regulation of smooth muscle contraction; is a positive regulation of muscle contraction
Regulates: positively regulates smooth muscle contraction
